GO term: fatty acid catabolic process
Species: Mus musculus
Database: Gene Ontology annotations
Description: The chemical reactions and pathways resulting in the breakdown of a fatty acid, any of the aliphatic monocarboxylic acids that can be liberated by hydrolysis from naturally occurring fats and oils. Fatty acids are predominantly straight-chain acids of 4 to 24 carbon atoms, which may be saturated or unsaturated; branched fatty acids and hydroxy fatty acids also occur, and very long chain acids of over 30 carbons are found in waxes.
Identifier: GO:0009062
Synonyms: fatty acid breakdown; fatty acid catabolism; fatty acid degradation
Parent terms: is a fatty acid metabolic process; is a lipid catabolic process; is a monocarboxylic acid catabolic process
Child terms with annotated genes: fatty acid alpha-oxidation (6); fatty acid beta-oxidation (60); short-chain fatty acid catabolic process (10); long-chain fatty acid catabolic process (17); very long-chain fatty acid catabolic process (7); medium-chain fatty acid catabolic process (3)
Aspect: biological process
Evidence codes: IBA biological aspect of ancestor; IDA direct assay; IEA electronic annotation; IMP mutant phenotype; ISO sequence orthology; ISS sequence or structural similarity

Genes annotated directly (17):
- Lpin1 (lipin 1): involved in, IDA PMID:16950137; IBA
- Decr2 (2-4-dienoyl-Coenzyme A reductase 2, peroxisomal): involved in, IEA
- Lep (leptin): involved in, ISO; IEA
- Eci2 (enoyl-Coenzyme A delta isomerase 2): involved in, ISO; ISS PMID:10419495
- Acad12 (acyl-Coenzyme A dehydrogenase family, member 12): involved in, IEA; ISO
- Acot8 (acyl-CoA thioesterase 8): involved in, IBA
- Pccb (propionyl Coenzyme A carboxylase, beta polypeptide): involved in, IEA
- Acox1 (acyl-Coenzyme A oxidase 1, palmitoyl): involved in, ISS; ISO
- Acad11 (acyl-Coenzyme A dehydrogenase family, member 11): involved in, IMP PMID:39174697; IEA; ISO
- Eci3 (enoyl-Coenzyme A delta isomerase 3): involved in, ISO
- Lpin3 (lipin 3): involved in, IBA
- Lpin2 (lipin 2): involved in, IBA
- Acadl (acyl-Coenzyme A dehydrogenase, long-chain): acts upstream of or within, IMP PMID:21151927
- Acot7 (acyl-CoA thioesterase 7): acts upstream of or within, IDA PMID:11834298 | involved in, IBA
- Acadvl (acyl-Coenzyme A dehydrogenase, very long chain): acts upstream of or within, IMP PMID:21151927
- Faah (fatty acid amide hydrolase): involved in, ISS; IBA; ISO; IEA
- Acad10 (acyl-Coenzyme A dehydrogenase family, member 10): involved in, IMP PMID:39174697; IEA; ISO

Further genes annotated to more specific terms (82):
- Hacl1 (2-hydroxyacyl-CoA lyase 1)
- Acat1 (acetyl-Coenzyme A acetyltransferase 1)
- Cyp4f14 (cytochrome P450, family 4, subfamily f, polypeptide 14)
- Hacl2 (2-hydroxyacyl-CoA lyase 2)
- Crot (carnitine O-octanoyltransferase)
- Adipoq (adiponectin, C1Q and collagen domain containing)
- Ehhadh (enoyl-Coenzyme A, hydratase/3-hydroxyacyl Coenzyme A dehydrogenase)
- Pex2 (peroxisomal biogenesis factor 2)
- Cyp4f40 (cytochrome P450, family 4, subfamily f, polypeptide 40)
- Crat (carnitine acetyltransferase)
- Cyp4a12b (cytochrome P450, family 4, subfamily a, polypeptide 12B)
- Aldh1l2 (aldehyde dehydrogenase 1 family, member L2)
- Phyh (phytanoyl-CoA hydroxylase)
- Cpt1b (carnitine palmitoyltransferase 1b, muscle)
- Slc27a2 (solute carrier family 27 (fatty acid transporter), member 2)
- Echs1 (enoyl Coenzyme A hydratase, short chain, 1, mitochondrial)
- Cyp4a31 (cytochrome P450, family 4, subfamily a, polypeptide 31)
- Cyp4a10 (cytochrome P450, family 4, subfamily a, polypeptide 10)
- Etfa (electron transferring flavoprotein, alpha polypeptide)
- Pex5 (peroxisomal biogenesis factor 5)
- Pex7 (peroxisomal biogenesis factor 7)
- Ech1 (enoyl coenzyme A hydratase 1, peroxisomal)
- Acaa2 (acetyl-CoA acyltransferase 2)
- Abhd3 (abhydrolase domain containing 3)
- Ces1b (carboxylesterase 1B)
- Echdc1 (enoyl Coenzyme A hydratase domain containing 1)
- Acox2 (acyl-Coenzyme A oxidase 2, branched chain)
- Pex13 (peroxisomal biogenesis factor 13)
- Abcd2 (ATP-binding cassette, sub-family D member 2)
- Ces1h (carboxylesterase 1H)
- Cyp4a14 (cytochrome P450, family 4, subfamily a, polypeptide 14)
- Acox3 (acyl-Coenzyme A oxidase 3, pristanoyl)
- Slc25a17 (solute carrier family 25 (mitochondrial carrier, peroxisomal membrane protein), member 17)
- Hadhb (hydroxyacyl-CoA dehydrogenase trifunctional multienzyme complex subunit beta)
- Ces1g (carboxylesterase 1G)
- Echdc2 (enoyl Coenzyme A hydratase domain containing 2)
- Acsbg2 (acyl-CoA synthetase bubblegum family member 2)
- Ces1c (carboxylesterase 1C)
- Hadh (hydroxyacyl-Coenzyme A dehydrogenase)
- Etfb (electron transferring flavoprotein, beta polypeptide)
- Hsd17b10 (hydroxysteroid (17-beta) dehydrogenase 10)
- Abcd3 (ATP-binding cassette, sub-family D member 3)
- Bdh2 (3-hydroxybutyrate dehydrogenase, type 2)
- Cyp4a30b (cytochrome P450, family 4, subfamily a, polypeptide 30b)
- Ppara (peroxisome proliferator activated receptor alpha)
- Ces1f (carboxylesterase 1F)
- Scp2 (sterol carrier protein 2, liver)
- Lipe (lipase E, hormone sensitive type)
- Abhd2 (abhydrolase domain containing 2)
- Fabp1 (fatty acid binding protein 1, liver)
- Hsd17b4 (hydroxysteroid (17-beta) dehydrogenase 4)
- Cyp4a29 (cytochrome P450, family 4, subfamily a, polypeptide 29)
- Cpt1a (carnitine palmitoyltransferase 1a, liver)
- Acadm (acyl-Coenzyme A dehydrogenase, medium chain)
- Auh (AU RNA binding protein/enoyl-coenzyme A hydratase)
- Gcdh (glutaryl-Coenzyme A dehydrogenase)
- Ces1a (carboxylesterase 1A)
- Acads (acyl-Coenzyme A dehydrogenase, short chain)
- Abcd4 (ATP-binding cassette, sub-family D member 4)
- Acaa1a (acetyl-Coenzyme A acyltransferase 1A)
- Cyp4f15 (cytochrome P450, family 4, subfamily f, polypeptide 15)
- Ivd (isovaleryl coenzyme A dehydrogenase)
- Hadha (hydroxyacyl-CoA dehydrogenase trifunctional multienzyme complex subunit alpha)
- Acoxl (acyl-Coenzyme A oxidase-like)
- Cpt2 (carnitine palmitoyltransferase 2)
- Ces1e (carboxylesterase 1E)
- Etfdh (electron transferring flavoprotein, dehydrogenase)
- Slc27a4 (solute carrier family 27 (fatty acid transporter), member 4)
- Ces1d (carboxylesterase 1D)
- Sesn2 (sestrin 2)
- Cyp4a32 (cytochrome P450, family 4, subfamily a, polypeptide 32)
- Adtrp (androgen dependent TFPI regulating protein)
- Aig1 (androgen-induced 1)
- Acaa1b (acetyl-Coenzyme A acyltransferase 1B)
- Mtln (mitoregulin)
- Hao1 (hydroxyacid oxidase 1, liver)
- Cyp4a12a (cytochrome P450, family 4, subfamily a, polypeptide 12a)
- Cyp4f18 (cytochrome P450, family 4, subfamily f, polypeptide 18)
- Eci1 (enoyl-Coenzyme A delta isomerase 1)
- Decr1 (2,4-dienoyl CoA reductase 1, mitochondrial)
- Ppard (peroxisome proliferator activator receptor delta)
- Abcd1 (ATP-binding cassette, sub-family D member 1)
